DIAPH1 (Homo sapiens): relations recorded in MSigDB transcription factor motif sets

DIAPH1 has its expression controlled by BACH1; EGR1; EGR2; EGR3; EGR4; ELK1; ESRRA; GABPA; GABPB2; JUN; MAX; MAZ; MYC; NFE2; POU1F1; SP1; TEAD1; VDR; ZBTB14; ZEB1.